ATPase activity, coupled to transmembrane movement of substances (GO:0042626)
Danio rerio, FishEnrichr library GO Molecular Function 2018

Set type: genes annotated to a Gene Ontology molecular function

Genes (41):
abca12, abca1a, abca1b, abca2, abca3b, abca4a, abca4b, abca5, abca7, abcb10, abcb4, abcb8, abcb9, abcc1, abcc10, abcc12, abcc13, abcc2, abcc3, abcc4, abcc5, abcc6a, abcc6b, abcc8, abcc8b,
abcc9, abcg1, abcg2a, abcg2b, abcg2c, abcg2d, abcg4a, abcg4b, abcg5, abcg8, atp6v1f, cftr, si:dkey-187j14, tap1, tap2a, tap2t
